Organism: Caenorhabditis elegans
Source: Alliance of Genome Resources disease annotations
Evidence codes: IEA electronic annotation

Associated genes (1):
- srp-8 (Serpin domain-containing protein): implicated via orthology, IEA based on SERPINB6 (Hsa)

Disease: autosomal recessive nonsyndromic deafness 91
An autosomal recessive nonsyndromic deafness that has material basis in mutation in the SERPINB6 gene on chromosome 6p25.
Identifier: DOID:0110536
Synonyms: autosomal recessive deafness 91; autosomal recessive nonsyndromic hearing loss 91; DFNB91; SERPINB6 autosomal recessive nonsyndromic deafness; SERPINB6-RELATED CONDITION
Parent terms: is a autosomal recessive nonsyndromic deafness
